# autosomal nondisjunction meiosis

Organism: Caenorhabditis elegans
Source: WormBase phenotype annotations

A non-sex chromosome fails to segregate away from its homologous chromosome, resulting in gametes with no or extra copies of the non-sex homolog.

Genes whose perturbation gives this phenotype (6):
- him-6 (RecQ-like DNA helicase blm-1): (allele) WBPaper00000179
- T07G12.20: (allele) WB:WBVar00249611; (allele) WB:WBVar00250777
- T07G12.21: (allele) WB:WBVar00250777
- zim-1 (C2H2-type domain-containing protein): (allele) WB:WBVar00250777
- zim-2 (C2H2-type domain-containing protein): (allele) WB:WBVar00249611
- zim-3 (C2H2-type domain-containing protein): (allele) WB:WBVar00251205

Identifier: WBPhenotype:0000206
Parent terms: is a chromosome disjunction defective
